# arginyl-tRNA aminoacylation

Organism: Homo sapiens
Source: Gene Ontology annotations
Aspect: biological process
Evidence codes: IDA direct assay; IEA electronic annotation; TAS traceable author statement

The process of coupling arginine to arginyl-tRNA, catalyzed by arginyl-tRNA synthetase. The arginyl-tRNA synthetase is a class-I synthetase. The activated amino acid is transferred to the 2'-OH group of an alanine accetping tRNA. The 2'-O-aminoacyl-tRNA will ultimately migrate to the 3' position via transesterification.

Genes annotated directly (3):
- DALRD3 (DALR anticodon binding domain containing 3): involved in, IEA
- RARS1 (arginyl-tRNA synthetase 1): involved in, IDA PMID:25288775; TAS PMID:7590355; IEA
- RARS2 (arginyl-tRNA synthetase 2, mitochondrial): involved in, IEA

Identifier: GO:0006420
Parent terms: is a tRNA aminoacylation for protein translation
